# positive regulation of lipid transport (GO:0032370)

Organism: Homo sapiens
Source: miEAA, GO Annotations indirect mature

microRNAs (6):
- hsa-miR-545-3p
- hsa-miR-338-5p
- hsa-miR-1-3p
- hsa-miR-205-5p
- hsa-miR-335-5p
- hsa-miR-9-5p
